DIMAPRIT
Homo sapiens, Probes & Drugs

Targets (6):
- ALDH1A1 (aldehyde dehydrogenase 1 family member A1): biochemical pActivity 4.4
- CYP1A2 (cytochrome P450 family 1 subfamily A member 2): biochemical pActivity 5.3
- HRH2 (histamine receptor H2): biochemical pActivity 4.58; cellular pActivity 4.6
- HRH3 (histamine receptor H3): agonist; biochemical pActivity 6.1
- HRH4 (histamine receptor H4): agonist; biochemical pActivity 5.7; cellular pActivity 6.5
- LEF: biochemical pActivity 4.5
